Organism: Homo sapiens
Source: Harmonizome dataset PFOCR Pathway Figure Associations 2023
Set type: pathway

Genes (7):
- CDH2 (cadherin 2)
- CRB3 (crumbs cell polarity complex component 3)
- FER (FER tyrosine kinase)
- GSK3B (glycogen synthase kinase 3 beta)
- ILK (integrin linked kinase)
- PATJ (PATJ crumbs cell polarity complex component)
- SRC (SRC proto-oncogene, non-receptor tyrosine kinase)

Set: PMC2758293__F2
An intracellular trafficking pathway in the seminiferous epithelium regulating spermatogenesis: A biochemical and molecular perspective (Pathway Figure Optical Character Recognition, )
Study: PMC2758293
Link: https://pfocr.wikipathways.org/figures/PMC2758293__F2.html
